frontotemporal dementia 1
Danio rerio, Alliance of Genome Resources disease annotations

A frontotemporal dementia that has material basis in heterozygous mutation in the MAPT gene, which encodes microtubule-associated protein tau, on chromosome 17q21.

Identifier: DOID:0051060
Synonyms: FTD1
Parent terms: is a frontotemporal dementia
Evidence codes: IEA electronic annotation

Associated genes (3):
- mapta (microtubule-associated protein tau a): implicated via orthology, IEA based on MAPT (Hsa)
- maptb (microtubule-associated protein tau b): implicated via orthology, IEA based on MAPT (Hsa)
- psen1 (presenilin 1): implicated via orthology, IEA based on PSEN1 (Hsa)
